# DNA replication origin binding

Organism: Canis lupus familiaris
Source: Gene Ontology annotations
Aspect: molecular function
Evidence codes: IBA biological aspect of ancestor; IEA electronic annotation

Binding to a DNA replication origin, a unique DNA sequence of a replicon at which DNA replication is initiated and proceeds bidirectionally or unidirectionally.

Genes annotated directly: enables, IEA (9):
- CDC6 (cell division cycle 6)
- DHX9 (DExH-box helicase 9)
- GRWD1 (glutamate rich WD repeat containing 1)
- KAT7 (lysine acetyltransferase 7)
- MCM2 (minichromosome maintenance complex component 2)
- MCM5 (minichromosome maintenance complex component 5)
- ORC2 (origin recognition complex subunit 2)
- ORC4 (origin recognition complex subunit 4)
- ORC5 (origin recognition complex subunit 5)

Genes annotated directly: enables, IBA; IEA (4):
CDC45, ORC1, ORC3, POLA1

Identifier: GO:0003688
Parent terms: is a sequence-specific double-stranded DNA binding
